DNA-dependent protein kinase activity
Bos taurus, Gene Ontology annotations

DNA dependent catalysis of the reaction: ATP + a protein = ADP + a phosphoprotein.

Identifier: GO:0004677
Parent terms: is a protein serine/threonine kinase activity
Aspect: molecular function
Evidence codes: IEA electronic annotation

Genes annotated directly (1):
- PRKDC (protein kinase, DNA-activated, catalytic subunit): enables, IEA
